# enlarged vertebral body

Organism: Mus musculus
Source: Mouse Genome Informatics, Mammalian Phenotype annotations of single-gene genotypes

increased size of the main cylindrical portion of the vertebra ventral to the vertebral canal

Genes whose perturbation gives this phenotype (4):
- Col2a1 (collagen, type II, alpha 1): Col2a1<tm1Prc>/Col2a1<tm1Prc> PMID:11680679
- Fgfr3 (fibroblast growth factor receptor 3): Fgfr3<tm1Dor>/Fgfr3<tm1Dor> PMID:8630492
- Hspg2 (perlecan (heparan sulfate proteoglycan 2)): Hspg2<tm1Ref>/Hspg2<tm1Ref> PMID:12814946
- Tbx6 (T-box 6): Tbx6<rv>/Tbx6<rv> PMID:4073528

Identifier: MP:0004669
Synonyms: increased vertebral body size
Parent terms: is a abnormal vertebral body morphology
